Organism: Homo sapiens
Source: Harmonizome dataset HMDB Metabolites of Enzymes
Set type: metabolite
Association: protein-metabolite associations by manual literature curation
Measurement: association by literature curation

Genes (39):
- PIGV (phosphatidylinositol glycan anchor biosynthesis class V)
- GLTPD2 (glycolipid transfer protein domain containing 2)
- PIGY (phosphatidylinositol glycan anchor biosynthesis class Y)
- CD1E (CD1e molecule)
- PIGP (phosphatidylinositol glycan anchor biosynthesis class P)
- PLEKHA8P1 (pleckstrin homology domain containing A8 pseudogene 1)
- CD1B (CD1b molecule)
- PIGG (phosphatidylinositol glycan anchor biosynthesis class G (EMM blood group))
- B3GALT5 (beta-1,3-galactosyltransferase 5)
- PIGN (phosphatidylinositol glycan anchor biosynthesis class N)
- PIGO (phosphatidylinositol glycan anchor biosynthesis class O)
- PIGT (phosphatidylinositol glycan anchor biosynthesis class T)
- PIGZ (phosphatidylinositol glycan anchor biosynthesis class Z (Gwada blood group))
- PIGM (phosphatidylinositol glycan anchor biosynthesis class M)
- PIGQ (phosphatidylinositol glycan anchor biosynthesis class Q)
- PIGC (phosphatidylinositol glycan anchor biosynthesis class C)
- PIGK (phosphatidylinositol glycan anchor biosynthesis class K)
- PIGW (phosphatidylinositol glycan anchor biosynthesis class W)
- PIGB (phosphatidylinositol glycan anchor biosynthesis class B)
- PIGU (phosphatidylinositol glycan anchor biosynthesis class U)
- B3GNT5 (UDP-GlcNAc:betaGal beta-1,3-N-acetylglucosaminyltransferase 5)
- GBGT1 (globoside alpha-1,3-N-acetylgalactosaminyltransferase 1 (FORS blood group))
- PIGL (phosphatidylinositol glycan anchor biosynthesis class L)
- CD1A (CD1a molecule)
- GPAA1 (glycosylphosphatidylinositol anchor attachment 1)
- CD1C (CD1c molecule)
- PIGS (phosphatidylinositol glycan anchor biosynthesis class S)
- GM2A (ganglioside GM2 activator)
- PIGH (phosphatidylinositol glycan anchor biosynthesis class H)
- CPTP (ceramide-1-phosphate transfer protein)
- PIGF (phosphatidylinositol glycan anchor biosynthesis class F)
- PIGA (phosphatidylinositol glycan anchor biosynthesis class A)
- PLEKHA8 (pleckstrin homology domain containing A8)
- CD1D (CD1d molecule)
- PIGX (phosphatidylinositol glycan anchor biosynthesis class X)
- GLTP (glycolipid transfer protein)
- NPC2 (NPC intracellular cholesterol transporter 2)
- LBP (lipopolysaccharide binding protein)
- GBA2 (glucosylceramidase beta 2)

Gene set: Ganglioside GD3 (d18:0/18:1(11Z))
Link: http://www.hmdb.ca/metabolites/HMDB11860
